# negative regulation of meiotic cell cycle

Organism: Danio rerio
Source: Gene Ontology annotations
Aspect: biological process
Evidence codes: IDA direct assay; IEA electronic annotation

Any process that stops, prevents or reduces the rate or extent of progression through the meiotic cell cycle.

Genes annotated directly (1):
- gper1 (G protein-coupled estrogen receptor 1): involved in, IDA PMID:18420744; IEA

Further genes annotated to more specific terms (7):
- fbxo43 (F-box protein 43)
- fbxo5 (F-box protein 5)
- hormad1 (HORMA domain containing 1)
- pdik1l (PDLIM1 interacting kinase 1 like)
- sycp1 (synaptonemal complex protein 1)
- trip13 (thyroid hormone receptor interactor 13)
- ttk (ttk protein kinase)

Identifier: GO:0051447
Synonyms: down regulation of progression through meiotic cell cycle; down-regulation of progression through meiotic cell cycle; downregulation of progression through meiotic cell cycle; negative regulation of meiotic cell cycle progression; negative regulation of progression through meiotic cell cycle
Parent terms: is a negative regulation of cell cycle; is a regulation of meiotic cell cycle; is a negative regulation of reproductive process
Regulates: negatively regulates meiotic cell cycle
Child terms with annotated genes: negative regulation of meiotic nuclear division (5); negative regulation of meiotic cell cycle phase transition (2)
